# eggshell

Organism: Caenorhabditis elegans
Source: WormEnrichr library Anatomy GeneRIF
Set type: genes linked to the term through PubMed papers that mention both

Genes (14):
chs-1 chs-2 cyp-31A2 cyp-31A3 egg-3 egg-4 egg-5 gspd-1 ipla-1 lpr-1 lpr-3 rab-11.1 sep-1 vha-19
